Organism: Homo sapiens
Source: Harmonizome dataset Reactome Pathways
Set type: pathway
Association: protein-pathway associations from curated pathways
Measurement: association by literature curation

Genes (17):
AKT1 CALM1 CAV1 DHFR DNM2 GCH1 GCHFR HSP90AA1 LYPLA1 NOS3 NOSIP NOSTRIN PRKG2 PTS SPR WASL ZDHHC21

Gene list: eNOS activation and regulation
Link: http://www.reactome.org/PathwayBrowser/#/R-HSA-203765
